# 1,2-DIMETHYLHYDRAZINE

Organism: Homo sapiens
Source: DSigDB
Evidence: text mining of abstracts

Genes named with it (12):
- CASP3 (caspase 3): PMID 19876598, 21171084, 24081014, 21453689, 20617408
- GPX1 (glutathione peroxidase 1): PMID 23131834, 19827028, 22185381, 24175821, 22326950, 22353013
- IL6 (interleukin 6): PMID 22715065, 23928829, 20406206, 24651526, 24651526
- INS (insulin): PMID 21761363, 21761363, 24971882, 24099273, 25009384, 22279681
- ISYNA1 (inositol-3-phosphate synthase 1): PMID 20495296, 22441428, 20459814, 22397759, 22397759, 23008118
- PCNA (proliferating cell nuclear antigen): PMID 19861145, 23896841, 22899565, 20537993, 20026158, 23649733
- PTGS1 (prostaglandin-endoperoxide synthase 1): PMID 20485182, 21857934, 20617408, 23514809, 23514809
- REXO1L1P (REXO1 like 1, pseudogene): PMID 19827028, 22185381, 24175821, 22326950, 22353013, 21453689
- SLC7A1 (solute carrier family 7 member 1): PMID 21370968, 22161238, 23131834, 21108126, 19827028, 22185381
- TNF (tumor necrosis factor): PMID 22441428, 20459814, 20568896, 23008118, 25009384, 22420317
- TP53 (tumor protein p53): PMID 20026158, 21946862, 22990604, 23857431, 22623379
- TYRP1 (tyrosinase related protein 1): PMID 21207320, 21505005, 22570753, 19363658, 22546843, 22393105
